# regulation of peroxisome proliferator activated receptor signaling pathway

Organism: Sus scrofa
Source: Gene Ontology annotations
Aspect: biological process
Evidence codes: IEA electronic annotation; ISS sequence or structural similarity

Any process that modulates the frequency, rate or extent of the peroxisome proliferator activated receptor signaling pathway.

Genes annotated directly (1):
- ALOX15 (arachidonate 15-lipoxygenase): involved in, IEA; ISS

Further genes annotated to more specific terms (7):
- ALOX15B (arachidonate 15-lipoxygenase type B)
- ASXL2 (ASXL transcriptional regulator 2)
- GPS2 (G protein pathway suppressor 2)
- PAQR3 (progestin and adipoQ receptor family member 3)
- PTGIS (prostaglandin I2 synthase)
- STUB1 (STIP1 homology and U-box containing protein 1)
- TWIST1 (twist family bHLH transcription factor 1)

Identifier: GO:0035358
Synonyms: regulation of peroxisome proliferator activated receptor signalling pathway; regulation of peroxisome proliferator-activated receptor signaling pathway; regulation of PPAR signaling pathway
Parent terms: is a regulation of intracellular signal transduction
Regulates: regulates peroxisome proliferator activated receptor signaling pathway
Child terms with annotated genes: negative regulation of peroxisome proliferator activated receptor signaling pathway (3); positive regulation of peroxisome proliferator activated receptor signaling pathway (4)
